Transcription factor: LHX8 (LIM homeobox 8)
Species: Homo sapiens
Database: ChEA3 tissue library, heart
Content: genes co-expressed with the factor in samples of this tissue

Co-expressed genes (300):
PLPPR5, CTSV, TMEM97, SRSF12, KCNH5, TAC3, LAMA1, LIX1, PRTG, USP27X, FAM89A, SKP2, CLDN19, OTX2, SALL4, RP11-325P15.2, SOX11, STOX1, PAQR8, GPR37, RIMS2, NAALAD2, HIC2, LEF1, CTC-359D24.3,
RUBCNL, LRP1B, TMEM92, SOX21, SERINC5, MARVELD2, CLCN5, PARD6B, CCDC34, SPOCK3, ZNF695, GULP1, MND1, LYPD6, ALX1, MIS18A, PLSCR5, COL25A1, NLGN4Y, DSC2, TRIM59, PLCH1, SOHLH2, TOX3, PPAT,
FGFBP3, ACVR2B, CDCA7, GATA3, NPM1, RTL4, DBF4, RAD51, TENM4, RPL15, ZBBX, RCN2, NETO1, ADCY10, SYT10, IGDCC3, BTF3L4, TSPAN6, NETO2, MNX1, SET, ELOVL6, AGBL5, HMGA2, ARID3A,
TIPIN, KIF24, HUNK, CAPN13, SMARCC1, MTF2, RP11-255H23.2, ZNF608, CPN1, SNRPD1, RP11-615I2.3, SLC6A15, AFF2, RAD51AP1, TENM3, TRIM71, GINS2, PSTPIP2, MSX2, NR6A1, RELN, GLCCI1, SPMIP5, ISL1, KIAA1958,
PTPN13, MOB3B, DMRTA1, RBM11, HELLS, ZC4H2, GREB1L, RUMY1, ZNF280B, ZWILCH, CELF4, FANCD2, CCDC138, FZD3, EME1, FGF20, PCDHA5, DTL, MCM10, RP11-277B15.1, CDCA4, OVOL2, TMEM135, HJURP, WDHD1,
ADAT2, AMER3, SINHCAF, TMA16, UGT3A1, ELAPOR2, TCERG1, RAN, HS6ST2, NUDT11, MEX3A, S100A14, HS3ST5, EML5, CHEK1, STXBP5L, GINS1, RP11-603J24.9, AUNIP, CENPS-CORT, DUSP6, RDM1, SCML2P1, TTLL4, NUFIP1,
PRR11, CDH3, NOS1AP, PRDM1, PLPPR4, RPS6KA6, ARG2, ZNF732, TACR3, SHTN1, KDM6A, NSUN7, ZNF730, FBXO5, SMC3, KCNK12, RUMY4, ASH2L, CSNK2A2, NXPH2, RPS27A, TDRP, APOC1, ARL4C, LINGO2,
SLC39A2, CCKBR, SNX24, ATOH1, NUCLEOLINP1, HAPLN1, ACRV1, GGTLC2, PRSS16, WFDC2, MSANTD3-TMEFF1, SKA1, C2orf15, CDC6, GMPS, PROKR1, OCLN, UGT3A2, SRSF7, S100Z, WNK3, HOXB1, KIF5C, ZNF92, CCNJ,
HACD3, RPL31, FZD5, EPSTI1, UBE2R2, HDAC2, RAB3C, SLC16A9, DRC12, XKR6, WNT16, EXOSC8, FOLR1, PNRC2P1, DSG2, PAICS, TBL1Y, PKIB, CRYGN, PRDM6, RNF214, EXO1, RASSF6, MID1, UMPS,
BCL11B, SCML2, DEPDC1B, PRIM1, ZNF195, RAB17, INSM1, FADS1, MAGOHB, SPMIP8, RFC5, SUMO2, CYB5D1, MSH6, CMTM7, FLRT3, ELAVL2, DNA2, FOXJ1, FOXQ1, HNRNPA1, NR0B1, BMPER, MYCL, RP11-175P13.3,
PALS2, CDC25A, EPCAM, CENPU, STRBP, NCAPH, FIRRM, AGPAT4, MSI1, ST8SIA3, ZNF124, RRM2, PCDHA12, LMX1A, TMSB4Y, FAM169A, GAD1, YWHAZP2, SLC25A17, SLC25A13, MYO6, SLC19A1, HCN1, POLD3, HNRNPA1P11,
NUP50, CKAP2L, FANCI, RNFT2, KIF4A, MASTL, SNRPF, ABCB11, GRHL2, P3H2, SNX6P1, ZNF286A, TET1, METAP2, RPS15A, EZH2, MINAR1, RP11-486M3.3, CTTNBP2, MAP3K9, KCNK10, NUDCD2, FERMT1, CENPW, LDAH
